Organism: Homo sapiens
Source: ChEA3 tissue library, skin
Content: genes co-expressed with the factor in samples of this tissue

Co-expressed genes (299):
BCHE IGSF11 ROPN1B PTPRJ RXRG CMTM5 MITF ST3GAL6 PAX3 FBXO7 SLC24A5 LZTS1 MLANA GPR37 RRAGD HSPA12A QPCT FGFBP2 GPM6B STK32A CBX3P7 ETV5 TRIM9 PIR IRF4
KAT2B AHCYL2 MCOLN3 CRYL1 PCDH7 ZNF704 FAM149A ZNF106 SLC6A15 MYO5A EDNRB RP11-145O15.2 TTYH2 ACCSL CHCHD6 NLGN1 DCT LGI4 LHFPL3 GAPDHS COL11A2 CDH19 CHL1 SGK3 TYR
NRG3 CCDC50 ATP4B PLP1 SNX25 TRPM1 CRTAC1 TDRD7 SEPTIN4 PRKD3 BACE2 ST3GAL4 SNCA PLXNC1 CTXND1 SOX10 GALNTL6 S100B HHATL ARHGAP42 ASAH1 IL17D ACP5 ZC3H12C TECTB
GPNMB ADGRB3 DSTYK SLC23A2 AKAP19 ST3GAL5 NRCAM TPCN2 CAPN3 H2AC20 PDLIM1P4 METTL9 OSBPL9 CYP27A1 TNFRSF14 CABLES1 NSG1 GAS7 MXI1 ADAM23 TDRD3 SGCD SETDB2 ATRNL1 HPS5
CTSF FARP2 KCTD10P1 WDFY1 CHRM1 PHLPP1 ETV1 ANKS1A ST8SIA6 LONP2 HNMT ATP6V1B2 RPL39P29 GYG2 SEMA3D F5 HKDC1 GMPR ATP8A1 MFAP3L OSTM1 HPS4 RPS6 CREBL2 SLITRK2
RNF144A EXTL1 CYP2U1 KCNJ13 STX7 GPR143 DIPK1C GJB1 RP11-361A21.3 PTAR1 INPP4B MBP SLC1A4 CPQ RPS8 AKT3 MLPH PAG1 RPA2P1 SLC2A13 HMCN1 RP11-386B1.1 HACL2 ERBB3 FMN1
TSGA10IP AC093787.1 CLCN7 SLC45A2 CNTN1 DISC1 BCL2A1 BCAN KCNT2 DMXL1 SORT1 LRRK2 ANK2 GCNT2P1 CORO2B RPSAP50 CRYM SFTPC RLBP1 RP11-203P23.2 GNG7 LIPT1P1 RP11-521A24.1 GNG2 TUBB4A
HMG20B MC1R TRIM63 RAB27A MFSD12 PMP2 TRIM2 TBC1D16 MMP17 HFM1 UBL3 TYRP1 PTPRM BAMBI H2AC6 MTURN P2RX7 MDGA2 LYST MYEF2 CHADL APH1B TEKTIP1 LINGO2 GPAT4
RASSF3 TFAMP2 GLRX5 GPD1L TAMALIN FGD4 LGI3 CLASP2 RPL10A RP11-712L6.8 FOXD3 PEBP1 CFH GCNT2 BCL2 MAP3K11 TLE1 EPHA5 MCMDC2 ZBTB10 SLC18B1 HPGD RENBP ST6GALNAC3 FAM53B
DUSP4 WDR81 TRIB2 CYGB CTB-78O21.1 LSAMP CYB561A3 COL24A1 RP11-367O10.1 RP11-93M12.1 AMDHD2 PYURF CASD1 TOMM7 RPL31 FOXO4 NCAM2 GAS2L3 CTD-2547E10.6 OCA2 RPL34 RPL37A NHLRC4 PDE4D ZNF24
GNB4 CADPS2 ITPKB SDCBP RPS18 KCNAB2 LGALS3BP C10orf90 ASPNAT CTD-2146O16.1 IL16 HPSE2 RPL13 CDK2 PLEKHA5 DNAJC13 AP1S2 ABCA5 SPRED1 SLCO4A1 DIP2C TMEM204 RP11-10A7.1 PKHD1 MIA
DPY19L2 RPL30 DISP1 CTNNB1 TMEM229B RPL9P8 MEGF10 CRTAP GPR137B RP11-508N12.3 SPARCL1 RGS12 NKAIN3 BP-21264C1.1 LGALS3 DIPK1B ANGPTL7 KIT SLC39A6 ROPN1 ABCA10 RETSAT TRPV2 OR2X1P

Transcription factor: ALX1 (ALX homeobox 1)
